Organism: Mus musculus
Source: miEAA, miRTarBase mature

microRNAs (11):
mmu-miR-466l-5p, mmu-miR-466d-5p, mmu-miR-19a-3p, mmu-miR-297a-5p, mmu-miR-297b-5p, mmu-miR-466k, mmu-miR-19b-3p, mmu-miR-297c-5p, mmu-miR-466i-5p, mmu-miR-425-5p, mmu-miR-9-5p

microRNA set: Snap25
